BL1304 (SETX)
Homo sapiens, Harmonizome dataset NURSA Protein Complexes

Set type: protein complex
Association: protein-protein complex associations by identification of protein in complex recovered using IP-MS
Measurement: protein complex by immuno-precipitation followed by mass spectrometry

Genes (269):
HSP90AB1, UBA52, DCD, TUBA1B, HSP90AA1, HNRNPF, SEPTIN2, DDX3Y, COPG1, EIF3F, RFC5, SPACA7, RUVBL2, PTBP1, DSP, LDHA, RPLP0, RPS2, HSPA6, RPL4, ARMC7, RPL13, CD2BP2, SEPTIN11, PRPF40A,
RCN1, DYNC1H1, U2AF2, ACTB, GCN1, FUS, GTF2I, PUF60, RRM2, ABL2, POLD1, LARS1, GATAD2B, RBM6, ACTG1, PPP1CC, SART1, YLPM1, TUBB, SMU1, C1orf226, HNRNPA2B1, BAG4, CDC5L, HNRNPK,
SNRNP200, ZNF148, SRRM2, ANLN, MTA2, SF3A3, PRPF19, ERH, DDX17, KHSRP, SLTM, RAVER1, SETX, ACTC1, RPRD2, RBM14, DDB1, TRIM28, RPL7A, HSPD1, NACC1, TFIP11, NOS1AP, NFRKB, CCT7,
HSPA1B, ANXA5, GAPVD1, LRRFIP2, SFSWAP, RPS3A, PCBP3, HCFC1, CDK3, GTF3C1, LMNA, HDAC1, CPSF7, RFC1, FLNB, CCAR1, FHL3, SMARCC2, PGK1, RBM25, LAMB2, EEF1G, ALDOA, U2SURP, ACTG2,
UBQLN1, KIF22, DDX42, SNRNP40, TRIP13, PFKP, RPS3, HNRNPM, ACTL6A, SCAF11, RPL11, DDX3X, TARDBP, TUBA4A, EPPK1, WRNIP1, CCT4, ITIH2, SEPTIN7, WDR5, RUVBL1, CMAS, SCAF4, PCBP1, SF3B2,
SF3B1, TUBA1C, RPRD1B, RPS27A, USP39, LUC7L, CLTC, CLASP2, WIPI2, NUMA1, SMC1A, HNRNPUL1, RBM15, DDX39A, ARHGEF2, CCT5, RPL8, DHX9, IPO5, ILF2, EPRS1, NOP2, ABCA12, PLRG1, SEPTIN9,
MAD1L1, ABL1, DAZAP1, CCT2, TUBB7P, PAXBP1, ZBTB2, U2AF1, EIF4A2, ZNF639, RFC2, CHD4, SFPQ, BAG3, SF3B3, GAPDH, NONO, RBMX, TNIP1, AHNAK, TUBA3E, RFC4, SF3B4, MAP2K3, IQGAP1,
MYH9, SMC3, PLIN3, SF3A2, SNRPA, WDR82, CHERP, SF3A1, RIF1, XRCC6, KIF23, PCBP2, SMARCAD1, PARP1, NDRG1, FUBP3, EEF2, NPM1, FLNA, UBA1, PRPF4, EEF1A1, NUDC, CCAR2, CNOT1,
IK, PSME3, PRPF8, NAB2, PRPF31, HSPA5, NFX1, SYNCRIP, HNRNPA1, FNBP4, DDX23, TUBB4B, EFTUD2, RBMXL1, DDX46, EBNA1BP2, DSG1, SYMPK, MSH6, EEF1A2, RACGAP1, DIDO1, TAF15, ATXN10, RBBP7,
RBM17, EIF4A1, HNRNPR, CKAP5, ALYREF, NUCLEOLIN, API5, SF1, SLX9, HSPA1L, HSPA8, TCOF1, MKI67, RBM39, ZC3HAV1, PRDX1, KIFC1, EIF4A3, CPSF6, RFC3, TOP2A, CCT8, RBM10, ARFGAP3, SRSF1,
PLPPR4, DDX5, ENO1, TRIM33, HSPB1, ZGPAT, TUBB2A, PRPF6, RPL3, FIP1L1, KHDRBS1, SNRPA1, HSPA2, POLDIP3, TOP2B, VIM, HNRNPU, TUBB6, MATR3
